Organism: Sus scrofa
Source: Gene Ontology annotations
Aspect: biological process
Evidence codes: IBA biological aspect of ancestor

Genes annotated directly (1):
- AP3D1 (adaptor related protein complex 3 subunit delta 1): involved in, IBA

GO term: neurotransmitter receptor transport, postsynaptic endosome to lysosome
The directed movement of neurotransmitter receptor from the postsynaptic endosome in tranpsort vesicles to the lysosome for degradation.
Identifier: GO:0098943
Parent terms: is a intracellular protein transport; is a endosome to lysosome transport; is a protein localization to lysosome; is a establishment of protein localization to vacuole; is a neurotransmitter receptor transport
